Compound: DIOXYBENZONE
Species: Homo sapiens
Database: DGIdb

Targets (4):
- CYP1A2 (cytochrome P450 family 1 subfamily A member 2): DTC
- CYP2C19 (cytochrome P450 family 2 subfamily C member 19): DTC
- HIF1A (hypoxia inducible factor 1 subunit alpha): DTC
- HPGD (15-hydroxyprostaglandin dehydrogenase): DTC
